Organism: Homo sapiens
Source: Enrichr library GTEx Tissues V8 2023
Set type: genes expressed above or below average in a tissue or tissue sample
Resource: https://gtexportal.org/home/

Up-regulated or higher (100):
ABI3BP, ADAM9, ADAMTS12, ADAMTS6, ALDH1L2, ANXA2, ANXA5, CALU, CCBE1, CCDC80, CD109, CKAP4, CLEC11A, COL12A1, COL1A1, COL1A2, COL5A2, COL6A3, COPB2, CTHRC1, CUL4B, DCBLD2, DKK1, DSEL, EDA2R,
FAP, FBN1, FBN2, FGF5, FKBP10, FKBP14, FN1, FRMD6, GALNT5, GCNT1, GNPNAT1, GPX8, GREM1, HAS2, HIF1A, HMGA2, HOXC8, HS3ST3A1, HS3ST3B1, IGF2BP1, IGF2BP2, IGF2BP3, IKBIP, ITGBL1, KCNK2,
KDELR3, LAMC1, LGALS1, LMAN1, LOX, LOXL2, MAN2A1, MME, MYOF, NABP1, NECTIN3, NID2, NT5E, OR1J4, OSTC, PAPPA, PCDHGA11, PCDHGB5, PCOLCE, PLOD1, PLOD2, PSG1, PSG2, PSG4, PTX3,
RAI14, RCN1, RCN3, RFX8, RPL22L1, RRAS2, SEC22B, SEC24D, SERPINE1, SKP2, SPOCD1, SSR3, STEAP1, STEAP1B, STT3A, TGFBI, TNFRSF10D, TRAM1, TRAM2, TRNP1, TTPAL, TWIST2, VGLL3, WNT5A, YIPF5

Gene list: Cells - Cultured Fibroblasts Male 70-79
